# bone marrow

Organism: Homo sapiens
Source: Harmonizome dataset TISSUES Experimental Tissue Protein Expression Evidence Scores
Set type: tissue
Association: protein-tissue associations by integrating evidence from experimental studies
Measurement: association by data aggregation

The soft, fatty, vascular tissue that fills most bone cavities and is the source of red blood cells and many white blood cells. (BRENDA Tissue and Enzyme Source Ontology, BTO_0000141)

Genes (513):
DEFA1B, DEFA3, DEFA4, HBA1, LYZ, HBB, TOMM20, S100A9, S100A8, CTSG, MPO, RPS24, SRGN, ITGAM, NUCLEOLIN, B2M, RPS6, FUS, TPT1, NPM1, MT-ATP8, SPTBN4, GTF2H4, ENPP1, DDI1,
SRP14, NCF1, SLC25A3, RAMAC, CD164, CAMP, JUNB, JUND, H2AC12, CELF2, H1-10, CRISP3, PDZD8, NHERF4, RPLP0, NINJ1, HIF1A, CAT, NUP210L, CHD2, TUBB4B, CDKN2D, CCL3, MATR3, MCM5,
H1-0, CHAMP1, ACTG1, LDHA, LDHB, CFL1, RNF10, LAPTM5, COX4I1, RAC2, GRN, MBNL1, SPN, SRSF5, TRAP1, SNX3, RPS15A, ZFAND5, QRICH1, RPL41, FMNL1, SARAF, PLEK, LGALS3, FNBP1,
STK17B, SRMS, SRSF7, RPS3A, EIF1, GAPDH, GMFG, EIF4G2, HBD, RPL38, RPL39, RPL36, RPL34, RPL35, GNAS, PNRC1, TPM3, KIF23, NAMPTP1, S100A4, PFDN5, HMGN2, HMGN1, HBM, PLP2,
MDM2, CD63, CD74, S100A6, RPL32, RPL30, CA1, ALYREF, FBXO7, CORO1A, YWHAZ, GYPC, RPL27A, RPL13A, HEXIM1, RPLP2, RPLP1, HSP90B1, RBM3, ATF4, GPI, NKG7, RPL23A, BSG, TRA2B,
TSC22D3, PPP1R8, CXCL8, EIF5, TNFAIP3, CAP1, SRSF6, PCBP1, ARHGAP15, H2AC21, SFPQ, LTF, ANKRD13D, MS4A3, LAMTOR5, DDX3X, HSP90AA1, HSPA5, HSPA9, HSPA8, IL1RN, ARPC2, ARPC3, LSP1, ALDOA,
TAGLN2, S100P, PABPC1, ID2, SERBP1, PGLYRP1, ELOB, PPM1G, NFKBIA, NUCB2, HNRNPDL, GCA, RPL23, GTF2I, CCNL1, SLC2A3, CEACAM8, SF3B1, STMN1, DUSP1, C1GALT1, PIM1, TYROBP, YPEL5, RPL26,
RPL27, RPL28, RPS4X, VASP, RPL10A, SLC25A6, SLC25A5, RPS5, RPS3, RPS2, RPS9, RPS8, RPSA, RPL29, EIF4H, PCBP2, SRSF3, GNAI2, RPS13, RPS12, RPS11, RPS17, RPS16, RPS15, RPS14,
RPS19, RPS18, PTPRC, EIF4A1, COX7C, NAMPT, TENT4A, SRSF2, PLAUR, TALDO1, GUK1, ARHGDIB, ARHGDIA, RPL36A, PPP1R15A, HINT1, EEF2, IFITM2, U2AF1, EIF4A2, COX6B1, RPL11, RPL13, RPL18, RPL19,
SAT1, PLEKHA7, PGD, IVNS1ABP, SF3A1, SNCA, TSPO, FAU, RPL10, RPL15, CDK9, VIM, MAZ, CSDE1, ARF1, CD44, ARHGAP4, SLPI, TMSB4XP8, HSP90AB1, PTP4A2, MIR1244-1, CDK6, HNRNPA2B1, ATP5MC2,
RPS20, OAZ1, EEF1D, RPL8, RPL6, RPL4, RPL5, RPL3, RPL7, IGHG1, KLF6, LCN2, BPI, DNMT1, HNRNPD, HNRNPC, RPS21, RPS28, RPS29, TMBIM6, TMSB4X, SNX32, SSR2, SSR4, PGK1,
HNRNPU, HNRNPK, HNRNPM, EDF1, CXCR4, ATP5F1A, SPTBN2, H2AZ2, MACROH2A1, H2AZ1, GRK2, ALAS2, G0S2, ACADVL, MRPS22, ATP5ME, ATP5F1B, H3-3A, SRRM2, CLC, RACK1, FTH1, S100A11, S100A12, UBL5,
FLNA, HDAC2, CST7, CEBPE, ZC3H18, PSAP, PNP, CLK3, RPS23, BCL2A1, SLC25A39, TUBA1C, TUBA1B, TUBA1A, STOM, EEF1A1, MNDA, CALR, RGS2, YBX1, UBA52, PRTN3, SLC25A37, SNRPD2, SERPINB1,
CALM1, RPL36AL, FCER1G, BTG2, BTG1, PSMB4, ENO1, MCL1, PCNA, RSRC2, FTL, BACC1, CTSD, CTSS, GADD45B, TXNIP, XBP1, UBTF, HDGF, COPS5, IFRD1, RGCC, RPL37A, FOS, SOD2,
COX6C, GOLGB1, HNRNPL, ITGB2, EMB, GLUL, NFKBIZ, PLAC8, RPL7A, VWF, NUDC, RPSA2, PPIB, PPIA, SRSF11, SLC4A1, RPS25, UBB, EIF3M, YBX3, PRDX2, TKT, UQCRH, FCAR, PRG2,
AMPD2, BIN2, PTBP1, NONO, UBC, DAZAP2, FXYD5, LCP1, PKM, CD37, H3-4, ATP6V0B, CIRBP, ARRB2, ZFP36, ANXA1, HNRNPH1, ANXA3, AZU1, PYGL, RPL35A, RIOK3, PFN1, RBM8A, PADI4,
EIF3E, GSTP1, HMGB2, HMGB1, EIF3H, EIF3K, EIF3L, UROD, HNRNPH3, AHSP, CYBA, COTL1, TMSB10, TRIM28, HEMGN, MYL12B, RPL31, MYL12A, RPL37, TRIB1, ATP5IF1, ELANE, BTF3, MYL6, GABARAP,
P4HB, RBM39, FCN1, FOSB, KARS1, NAP1L1, RPL9, RNASE2, SF1, DDX39A, ACTB, BLVRB, MMP8, RHOG, MMP9, IRF2BP2, ATP5MF, HLA-C, RNASE3, CSF3R, WDFY3, RBFOX2, IGHA1, ALOX5AP, DDX5,
MAP3K8, RHOA, MMRN1, SPATA17, ARHGAP45, TPP2, ACLY, VCP, SPTA1, DAAM2, CREM, UBE2O, ANK1, CFAP36, HK1, WNT8B, PDIA4, UGGT2, UGGT1, SLC12A1, CASS4, ALB, CREB1, TMC1, NBEAL2,
VCL, NBEAL1, VPS13A, UTRN, YARS1, CNGB1, NEXN, EHD1, UNC13D, CLTC, MYO18A, SPTB, GPD2, COPA, UBR4, CCDC181, DAAM1, KIF16B, DCTN1, ZNF559, FGA, FGB, SMC3, DIAPH1, WDR1,
DYNC1H1, WDR44, STIP1, ZSCAN12, LRRC57, PSPC1, PIEZO2, TAF1B, F5, IRF7, CCT3, SYTL4, PYGB
